HMDB Metabolites of Enzymes
Organism: Homo sapiens
Source: Harmonizome
Biomolecular interactions between metabolites and proteins, such as processing enzymes, curated from literature

Xanthosine 5-triphosphate: ITPA, NUDT2
Emedastine: HRH1
3a,7b,12a-Trihydroxyoxocholanyl-Glycine: GLYAT, GLYATL1, GLYATL2, GLYATL3
Lipoyl-GMP: ACSM1, ACSM6
Aminoadipic acid: AADAT, AASDH, AASDHPPT, ALDH7A1
Fluocinolone Acetonide: PLA2G4A
  A fluorinated steroid that is flunisolide in which the hydrogen at position 9 is replaced by fluorine. A corticosteroid with glucocorticoid activity, it is used (both as the anhydrous form and as the dihydrate) in creams, gels and ointments for the treatment of various skin disorders. (Chemical Entities of Biological Interest Ontology, CHEBI_31623)
Aminoacetone: AOC2, AOC3, CEL, MAOA, MAOB
  A propanone consisting of acetone having an amino group at the 1-position. (Chemical Entities of Biological Interest Ontology, CHEBI_17906)
Cellobiose: GBA1, GBA3, PRKCSH
  A glycosylglucose that is disaccharide containing two glucose units linked via a beta(1->4) bond. (Chemical Entities of Biological Interest Ontology, CHEBI_17057)
Travoprost: PTGFR
Bromobenzene-2,3-dihydrodiol: EPHX1
  An organic hydroxy compound that has formula C6H7BrO2. (Chemical Entities of Biological Interest Ontology, CHEBI_34586)
Ergonovine: ABCB1, ADRA1A, CYP3A4
Bifonazole: CYP19A1, CYP2B6, CYP2C19, CYP2E1, CYP3A4
3-Aminosalicylic acid: AADAC, NAT1, NAT2
3-Hexaprenyl-4-hydroxy-5-methoxybenzoic acid: COQ3
  A methoxybenzoic acid that has formula C38H56O4. (Chemical Entities of Biological Interest Ontology, CHEBI_16835)
Oxalic acid: SLCO2B1, SRC
  An alpha,omega-dicarboxylic acid that is ethane substituted by carboxyl groups at positions 1 and 2. (Chemical Entities of Biological Interest Ontology, CHEBI_16995)
Okadaic acid: PPP1CC
  A polycyclic ether that has formula C44H68O13. (Chemical Entities of Biological Interest Ontology, CHEBI_44658)
Flucytosine: DNMT1
  An organofluorine compound that has formula C4H4FN3O. (Chemical Entities of Biological Interest Ontology, CHEBI_5100)
Goserelin: GNRHR, LHCGR
Phosphatidylethanolamine: PEMT, PISD
Dihydrolipoamide: DBT, DLAT, DLD, DLST
  A dithiol that has formula C8H17NOS2. (Chemical Entities of Biological Interest Ontology, CHEBI_17694)
PG(18:3(9Z,12Z,15Z)/18:1(9Z)): LPGAT1
Balsalazide: ALOX5, PPARG, PTGS1, PTGS2
  A monohydroxybenzoic acid consisting of 5-aminosalicylic acid (mesalazine) linked to 4-aminobenzoyl-beta-alanine via an azo bond. (Chemical Entities of Biological Interest Ontology, CHEBI_267413)
LysoPE(0:0/22:1(13Z)): ENPP2
5-beta-Cholestan-3-one: AKR1D1
  A 3-oxo steroid that is 5beta-cholestane substituted by an oxo group at position 3. (Chemical Entities of Biological Interest Ontology, CHEBI_16074)
CDP-DG(18:1(9Z)/18:1(11Z)): CDIPT, CDS1, CDS2, PGS1
LysoPE(18:3(6Z,9Z,12Z)/0:0): ENPP2
Levorphanol: OPRD1, OPRK1, OPRM1
Arformoterol: ADRB2, CYP2A6, CYP2C19, CYP2C9, CYP2D6
S-(2-Methylpropionyl)-dihydrolipoamide-E: BCKDHA, BCKDHB, DBT
7,8-Dihydroneopterin: ALPI, ALPL, ALPP, ALPG, PTS, RUVBL2
  A neopterin where positions C-7 and C-8 have been hydrogenated. (Chemical Entities of Biological Interest Ontology, CHEBI_17001)
